BOK
Homo sapiens, Harmonizome dataset Pathway Commons Protein-Protein Interactions

BCL2-related ovarian killer. The protein encoded by this gene belongs to the BCL2 family, members of which form homo- or heterodimers, and act as anti- or proapoptotic regulators that are involved in a wide variety of cellular processes. Studies in rat show that this protein has restricted expression in reproductive tissues, interacts strongly with some antiapoptotic BCL2 proteins, not at all with proapoptotic BCL2 proteins, and induces apoptosis in transfected cells. Thus, this protein represents a proapoptotic member of the BCL2 family. [provided by RefSeq, Sep 2011] (NCBI Entrez Gene Database, 666)

Link: http://www.ncbi.nlm.nih.gov/gene/666
Set type: interacting protein
Association: protein-protein associations from low-throughput or high-throughput protein-protein interaction data
Measurement: association by data aggregation

Genes (6):
BAK1 NOA1 BAX MCL1 UBC BCL2A1
